# NAD+ metabolic process

Organism: Bos taurus
Source: Gene Ontology annotations
Aspect: biological process
Evidence codes: IBA biological aspect of ancestor; IEA electronic annotation

The chemical reactions and pathways involving nicotinamide adenine dinucleotide (NAD+), a coenzyme that interconverts with its reduced form, NADH, in many redox and catabolic reactions.

Genes annotated directly (1):
- MDH1B (malate dehydrogenase 1B): involved in, IBA

Genes annotated directly: involved in, IEA (6):
KMO MDH1 ME1 NADK NADK2 VCP

Further genes annotated to more specific terms (25):
- AFMID (arylformamidase)
- ASPDH (aspartate dehydrogenase domain containing)
- G5E6K1
- GOT1 (glutamic-oxaloacetic transaminase 1)
- GPD2 (glycerol-3-phosphate dehydrogenase 2)
- HAAO (3-hydroxyanthranilate 3,4-dioxygenase)
- IDO2 (indoleamine 2,3-dioxygenase 2)
- KYNU (kynureninase)
- LOC790312 (purine nucleoside phosphorylase)
- MDH2 (malate dehydrogenase 2)
- NADSYN1 (NAD synthetase 1)
- NAMPT (nicotinamide phosphoribosyltransferase)
- NAPRT (nicotinate phosphoribosyltransferase)
- NMNAT1 (nicotinamide nucleotide adenylyltransferase 1)
- NMNAT2 (nicotinamide nucleotide adenylyltransferase 2)
- NUDT12 (nudix hydrolase 12)
- NUDT17 (nudix hydrolase 17)
- PARP14 (poly(ADP-ribose) polymerase family member 14)
- PNP (purine nucleoside phosphorylase)
- QPRT (quinolinate phosphoribosyltransferase)
- SARM1 (sterile alpha and TIR motif containing 1)
- SLC25A11 (solute carrier family 25 member 11)
- SLC25A12 (solute carrier family 25 member 12)
- SLC25A13 (solute carrier family 25 member 13)
- SLC25A22 (solute carrier family 25 member 22)

Identifier: GO:0019674
Synonyms: NAD (oxidized) metabolic process; NAD (oxidized) metabolism; NAD metabolic process; NAD metabolism; nicotinamide adenine dinucleotide metabolic process; nicotinamide adenine dinucleotide metabolism
Parent terms: is a purine nucleotide metabolic process; is a nicotinamide nucleotide metabolic process
Child terms with annotated genes: glycerol-3-phosphate shuttle (1); NADP+ biosynthetic process (1); NAD+ biosynthetic process (15); NAD+ catabolic process (4); malate-aspartate shuttle (7)
